Gene list: DG(18:2(9Z,12Z)/18:3(9Z,12Z,15Z)/0:0)
Species: Homo sapiens
Database: Harmonizome dataset HMDB Metabolites of Enzymes
Link: http://www.hmdb.ca/metabolites/HMDB07250
Set type: metabolite
Association: protein-metabolite associations by manual literature curation
Measurement: association by literature curation

Genes (120):
- DAGLA (diacylglycerol lipase alpha)
- DAGLB (diacylglycerol lipase beta)
- DGAT1 (diacylglycerol O-acyltransferase 1)
- LIPC (lipase C, hepatic type)
- PNPLA2 (patatin like domain 2, triacylglycerol lipase)
- STAC2 (SH3 and cysteine rich domain 2)
- PLPP3 (phospholipid phosphatase 3)
- PLEKHM1 (pleckstrin homology and RUN domain containing M1)
- PDZD8 (PDZ domain containing 8)
- PRKD2 (protein kinase D2)
- DGKE (diacylglycerol kinase epsilon)
- VAV3 (vav guanine nucleotide exchange factor 3)
- PLCH2 (phospholipase C eta 2)
- RASSF1 (Ras association domain family member 1)
- CDS1 (CDP-diacylglycerol synthase 1)
- PNLIPRP2 (pancreatic lipase related protein 2 (gene/pseudogene))
- PNPLA4 (patatin like domain 4, phospholipase and triacylglycerol lipase)
- LIPF (lipase F, gastric type)
- AWAT2 (acyl-CoA wax alcohol acyltransferase 2)
- PRKD3 (protein kinase D3)
- PRKCB (protein kinase C beta)
- GMIP (GEM interacting protein)
- PRKCD (protein kinase C delta)
- RAF1 (Raf-1 proto-oncogene, serine/threonine kinase)
- MOGAT2 (monoacylglycerol O-acyltransferase 2)
- PLCE1 (phospholipase C epsilon 1)
- PLCG1 (phospholipase C gamma 1)
- VAV1 (vav guanine nucleotide exchange factor 1)
- PLCB1 (phospholipase C beta 1)
- CHN2 (chimerin 2)
- CDC42BPB (CDC42 binding protein kinase beta)
- PRKCE (protein kinase C epsilon)
- ROCK1 (Rho associated coiled-coil containing protein kinase 1)
- RASGRP3 (RAS guanyl releasing protein 3)
- AWAT1 (acyl-CoA wax alcohol acyltransferase 1)
- DGKZ (diacylglycerol kinase zeta)
- RASGRP1 (RAS guanyl releasing protein 1)
- CDC42BPG (CDC42 binding protein kinase gamma)
- DGKH (diacylglycerol kinase eta)
- PNLIPRP1 (pancreatic lipase related protein 1)
- DGKG (diacylglycerol kinase gamma)
- PNLIPRP3 (pancreatic lipase related protein 3)
- CDIPT (CDP-diacylglycerol--inositol 3-phosphatidyltransferase)
- ARAF (A-Raf proto-oncogene, serine/threonine kinase)
- DGKB (diacylglycerol kinase beta)
- ARHGEF28 (Rho guanine nucleotide exchange factor 28)
- ARHGEF2 (Rho/Rac guanine nucleotide exchange factor 2)
- DEF8 (differentially expressed in FDCP 8 homolog)
- DGKI (diacylglycerol kinase iota)
- CDS2 (CDP-diacylglycerol synthase 2)
- KSR1 (kinase suppressor of ras 1)
- CEL (carboxyl ester lipase)
- DGAT2 (diacylglycerol O-acyltransferase 2)
- CHPT1 (choline phosphotransferase 1)
- PLCG2 (phospholipase C gamma 2)
- SGMS2 (sphingomyelin synthase 2)
- MYO9B (myosin IXB)
- PRKCZ (protein kinase C zeta)
- PLCD1 (phospholipase C delta 1)
- RASSF5 (Ras association domain family member 5)
- TNS2 (tensin 2)
- CDC42BPA (CDC42 binding protein kinase alpha)
- PRKCA (protein kinase C alpha)
- AKAP13 (A-kinase anchoring protein 13)
- RACGAP1 (Rac GTPase activating protein 1)
- VAV2 (vav guanine nucleotide exchange factor 2)
- DGKD (diacylglycerol kinase delta)
- GAL3ST1 (galactose-3-O-sulfotransferase 1)
- PLCZ1 (phospholipase C zeta 1)
- PRKCI (protein kinase C iota)
- RAPGEF2 (Rap guanine nucleotide exchange factor 2)
- CHN1 (chimerin 1)
- ROCK2 (Rho associated coiled-coil containing protein kinase 2)
- PLPP1 (phospholipid phosphatase 1)
- KSR2 (kinase suppressor of ras 2)
- LIPE (lipase E, hormone sensitive type)
- PNLIP (pancreatic lipase)
- PNPLA3 (patatin like domain 3, 1-acylglycerol-3-phosphate O-acyltransferase)
- DGAT2L6 (diacylglycerol O-acyltransferase 2 like 6)
- PLPP2 (phospholipid phosphatase 2)
- PCYT1A (phosphate cytidylyltransferase 1A, choline)
- PITPNM1 (phosphatidylinositol transfer protein membrane associated 1)
- UNC13A (unc-13 homolog A)
- PRKD1 (protein kinase D1)
- PGS1 (phosphatidylglycerophosphate synthase 1)
- SNTG1 (syntrophin gamma 1)
- PLCH1 (phospholipase C eta 1)
- MYO9A (myosin IXA)
- BRAF (B-Raf proto-oncogene, serine/threonine kinase)
- PLCD4 (phospholipase C delta 4)
- PLEKHM3 (pleckstrin homology domain containing M3)
- ARHGAP45 (Rho GTPase activating protein 45)
- DGKQ (diacylglycerol kinase theta)
- PRKCG (protein kinase C gamma)
- TRPC3 (transient receptor potential cation channel subfamily C member 3)
- PLCB4 (phospholipase C beta 4)
- ARHGAP29 (Rho GTPase activating protein 29)
- UNC13B (unc-13 homolog B)
- STAC (SH3 and cysteine rich domain)
- RASGRP2 (RAS guanyl releasing protein 2)
- TRPC7 (transient receptor potential cation channel subfamily C member 7)
- PLEKHM1P1 (pleckstrin homology and RUN domain containing M1 pseudogene 1)
- SGMS1 (sphingomyelin synthase 1)
- TRPC6 (transient receptor potential cation channel subfamily C member 6)
- PRKCQ (protein kinase C theta)
- MOGAT1 (monoacylglycerol O-acyltransferase 1)
- LPL (lipoprotein lipase)
- MOGAT3 (monoacylglycerol O-acyltransferase 3)
- DGKA (diacylglycerol kinase alpha)
- PLCB3 (phospholipase C beta 3)
- STAC3 (SH3 and cysteine rich domain 3)
- PRKCH (protein kinase C eta)
- UNC13C (unc-13 homolog C)
- PLCD3 (phospholipase C delta 3)
- CIT (citron rho-interacting serine/threonine kinase)
- AGK (acylglycerol kinase)
- LIPG (lipase G, endothelial type)
- DGKK (diacylglycerol kinase kappa)
- PLCB2 (phospholipase C beta 2)
- RASGRP4 (RAS guanyl releasing protein 4)
